ER-nucleus signaling pathway (GO:0006984)
Mus musculus, miEAA, GO Annotations indirect mature

microRNAs (13):
- mmu-miR-181a-5p
- mmu-miR-301b-3p
- mmu-miR-664-3p
- mmu-miR-181d-5p
- mmu-miR-15a-5p
- mmu-miR-181b-5p
- mmu-miR-384-3p
- mmu-miR-30e-5p
- mmu-miR-19b-3p
- mmu-miR-149-5p
- mmu-miR-181c-5p
- mmu-miR-24-3p
- mmu-let-7b-5p
